# mitochondrial inner membrane peptidase complex

Organism: Bos taurus
Source: Gene Ontology annotations
Aspect: cellular component
Evidence codes: IBA biological aspect of ancestor; IEA electronic annotation

Protease complex of the mitochondrial inner membrane, consisting of at least two subunits, involved in processing of both nuclear- and mitochondrially-encoded proteins targeted to the intermembrane space.

Genes annotated directly (1):
- IMMP2L (inner mitochondrial membrane peptidase subunit 2): part of, IEA; IBA

Identifier: GO:0042720
Synonyms: mitochondrion inner membrane peptidase complex
Parent terms: is a inner mitochondrial membrane protein complex; is a serine-type endopeptidase complex
